microRNA set: Thnsl1
Species: Mus musculus
Database: miEAA, miRTarBase mature

microRNAs (6):
- mmu-miR-201-5p
- mmu-miR-26a-5p
- mmu-miR-381-3p
- mmu-miR-539-3p
- mmu-miR-669f-3p
- mmu-miR-873a-5p
